# juvenile spinal muscular atrophy

Organism: Xenopus laevis
Source: Alliance of Genome Resources disease annotations
Evidence codes: IEA electronic annotation

A childhood spinal muscular atrophy that has age of onset after 18 months and is characterized by muscle weakness after early childhood and the ability to stand and walk and that has material basis in homozygous or compound heterozygous mutation in the SMN1 gene on chromosome 5q13.

Associated genes (2):
- smn1.L (survival of motor neuron 1 L homeolog): implicated via orthology, IEA based on SMN1 (Hsa)
- smn1.S (survival of motor neuron 1 S homeolog): implicated via orthology, IEA based on SMN1 (Hsa)

Identifier: DOID:12376
Synonyms: juvenile muscular atrophy; Kugelberg-Welander disease; Kugelberg-Welander syndrome; KWS; SMA3; SMA III
Parent terms: is a childhood spinal muscular atrophy
